Relations of Homo sapiens WDR62 in MSigDB transcription factor motif sets, through Pathway Commons

WDR62 has its expression controlled by E2F1; E2F4; RB1; TFDP1; TFDP2.